Gene set: Defective CYP11B1 causes Adrenal hyperplasia 4 (AH4)
Species: Homo sapiens
Database: Harmonizome dataset Reactome Pathways
Set type: pathway
Association: protein-pathway associations from curated pathways
Measurement: association by literature curation

Genes (78):
ACSS1 ACSS2 ADH1A ADH1B ADH1C ADH4 ADH6 ADH7 ALDH1A1 ALDH2 CYP11A1 CYP11B1 CYP11B2 CYP17A1 CYP19A1 CYP1A1 CYP1A2 CYP1B1 CYP21A2 CYP24A1 CYP26A1 CYP26B1 CYP26C1 CYP27A1 CYP27B1
CYP2A13 CYP2A6 CYP2A7 CYP2B6 CYP2C18 CYP2C19 CYP2C8 CYP2C9 CYP2D6 CYP2E1 CYP2F1 CYP2J2 CYP2R1 CYP2S1 CYP2U1 CYP2W1 CYP39A1 CYP3A4 CYP3A43 CYP3A5 CYP3A7 CYP46A1 CYP4A11 CYP4A22 CYP4B1
CYP4F11 CYP4F12 CYP4F2 CYP4F22 CYP4F3 CYP4F8 CYP51A1 CYP7A1 CYP7B1 CYP8B1 FDX1 FDX2 FDXR FMO1 FMO2 FMO3 MAOA MAOB NCOA1 NCOA2 NR1H4 PAOX POMC PTGIS PTGS1
RXRA SMOX TBXAS1
